Organism: Homo sapiens
Source: Probes & Drugs

Targets (15):
- AMPC: biochemical pActivity 4.66
- CYP1A2 (cytochrome P450 family 1 subfamily A member 2): biochemical pActivity 5.6
- CYP2C19 (cytochrome P450 family 2 subfamily C member 19): biochemical pActivity 4.5
- CYP2D6 (cytochrome P450 family 2 subfamily D member 6 (gene/pseudogene)): biochemical pActivity 5.2
- GRIN1 (glutamate ionotropic receptor NMDA type subunit 1): antagonist; biochemical pActivity 8.7
- GRIN2A (glutamate ionotropic receptor NMDA type subunit 2A): biochemical pActivity 8.7
- GRIN2B (glutamate ionotropic receptor NMDA type subunit 2B): biochemical pActivity 8.7
- GRIN2C (glutamate ionotropic receptor NMDA type subunit 2C): biochemical pActivity 8.7
- GRIN2D (glutamate ionotropic receptor NMDA type subunit 2D): biochemical pActivity 8.7
- GRIN3A (glutamate ionotropic receptor NMDA type subunit 3A): biochemical pActivity 8.7
- GRIN3B (glutamate ionotropic receptor NMDA type subunit 3B): biochemical pActivity 8.7
- HSD17B10 (hydroxysteroid 17-beta dehydrogenase 10): biochemical pActivity 4.5
- KDM4E (lysine demethylase 4E): biochemical pActivity 4.55
- KMT2A (lysine methyltransferase 2A): biochemical pActivity 4.4
- MEN1 (menin 1): biochemical pActivity 4.4

Compound: L-701,324
